Regulator (lncRNA or gene): SUMO1P3 (SUMO1 pseudogene 3)
Species: Homo sapiens
Database: LncTarD

Positively regulated targets (2):
- CTNNB1 (catenin beta 1): Gastric cancer, cell invasion(+);cell migration(+);cell cycle(+); Malignant glioma, interact with mRNA, cell proliferation(+);cell invasion(+);cell migration(+);tumor growth(+);WNT/beta-catenin signaling pathway(+); PMID 33179980, 33015800
- WNT1 (Wnt family member 1): Gastric cancer, cell invasion(+);cell migration(+);cell cycle(+); PMID 33179980

Negatively regulated targets (2):
- MIR320A (microRNA 320a): Breast cancer, sponge, cancer progression(+); PMID 29312511
- CPEB3 (cytoplasmic polyadenylation element binding protein 3): Colorectal cancer, epigenetic regulation, cell proliferation(+);apoptosis process(-); PMID 30799082
